LYST-AS1
Homo sapiens, Enrichr library lncHUB lncRNA Co-Expression

Set type: genes whose expression correlates most with the named gene across public RNA-seq samples
Resource: https://amp.pharm.mssm.edu/lnchub/

Genes (100):
AGO3, AGO4, AGTPBP1, ANKAR, ANKRD36, ANKRD36B, ANKRD44, APAF1, ARL17A, ARL17B, ARRDC5, ATAD2B, ATG16L2, ATM, ATP8B4, ATXN3, BAZ2B, BIN2, BTBD18, C11orf65, CCDC200, CD33, CLEC12A, CLEC12B, CNTRL,
CSF3R, DMXL2, DOCK2, DOCK8, EBLN2, EVI2B, GAPT, GCNT7, GPR141, GPR52, HELB, HELZ, IL17RA, INO80D, IRAK3, LRRC37A, LRRC37A2, LYST, MIS18BP1, MNDA, MYO1F, N4BP2L2, NAIP, NBPF19, NCKAP1L,
NKTR, NLRP3, NPIPB8, NPIPB9, NUTM2G, OCLM, OR52K2, PEAK3, PIK3CG, PIKFYVE, POU5F2, RAB44, RASGRP4, RC3H1, RGL4, RGS18, RNASE2, RSKR, SHPRH, SIRPB2, SIRPD, SLC26A8, SMG1, SPATA31G1, SPDYE1,
SPDYE16, SPDYE2, SPDYE21, SPDYE2B, SPDYE5, SPDYE6, SPDYE9, SRGN, SYNE3, TAS2R30, TAS2R43, TAS2R46, TET2, TMEM71, TMPPE, TNRC6B, TSSK4, TYW5, USP15, VPS13C, WDFY2, ZEB2, ZMYM6, ZNF808, ZNF852
